Organism: Xenopus tropicalis
Source: Alliance of Genome Resources disease annotations
Evidence codes: IEA electronic annotation

Associated genes (20):
- iqcb1 (IQ motif containing B1): implicated via orthology, IEA based on IQCB1 (Hsa), Iqcb1 (Mmu)
- myo7a (myosin 7a): implicated via orthology, IEA based on MYO7A (Hsa)
- pals1 (protein associated with LIN7 1, MAGUK p55 family member): implicated via orthology, IEA based on Pals1 (Mmu)
- kcnj13 (potassium inwardly rectifying channel subfamily J member 13): implicated via orthology, IEA based on kcnj13 (Dre)
- gucy2dl (retinal guanylyl cyclase 2 like): implicated via orthology, IEA based on gucy2f (Dre)
- lca5 (LCA5, lebercilin): implicated via orthology, IEA based on lca5 (Dre)
- cct2 (chaperonin containing TCP1 subunit 2): implicated via orthology, IEA based on CCT2 (Sce), Cct2 (Mmu)
- rdh11 (retinol dehydrogenase 11): implicated via orthology, IEA based on ENV9 (Sce)
- crb2 (crumbs 2, cell polarity complex component): implicated via orthology, IEA based on crb (Dme)
- rdh14 (retinol dehydrogenase 14): implicated via orthology, IEA based on ENV9 (Sce)
- crb1 (crumbs 1, cell polarity complex component): implicated via orthology, IEA based on CRB1 (Hsa), crb (Dme)
- rdh13 (retinol dehydrogenase 13 (all-trans/9-cis)): implicated via orthology, IEA based on ENV9 (Sce)
- dhrs13 (dehydrogenase/reductase (SDR family) member 13): implicated via orthology, IEA based on ENV9 (Sce)
- rd3 (retinal degeneration 3, GUCY2D regulator): implicated via orthology, IEA based on RD3 (Hsa)
- prph2l (peripherin 2 like): implicated via orthology, IEA based on PRPH2 (Hsa)
- wwox (WW domain containing oxidoreductase): implicated via orthology, IEA based on ENV9 (Sce)
- lca5l (lebercilin LCA5 like): implicated via orthology, IEA based on lca5 (Dre)
- dhrsx (dehydrogenase/reductase (SDR family) X-linked): implicated via orthology, IEA based on ENV9 (Sce)
- cep290 (centrosomal protein 290): implicated via orthology, IEA based on cep290 (Dre)
- rdh12 (retinol dehydrogenase 12): implicated via orthology, IEA based on ENV9 (Sce)

Further genes annotated to more specific terms (20):
- crx (cone-rod homeobox)
- nphp1 (nephronophthisis 1 (juvenile))
- LOC100493599 (spermatogenesis-associated protein 7 homolog)
- impdh1 (inosine monophosphate dehydrogenase 1)
- tulp1 (TUB like protein 1)
- sdccag8 (serologically defined colon cancer antigen 8)
- rpgrip1 (RPGR interacting protein 1)
- nphp4 (nephrocystin 4)
- gdf6 (growth differentiation factor 6)
- nphp4.2 (nephronophthisis 4, gene 2)
- itf54 (intraflagellar transport 54)
- gucy2d (guanylate cyclase 2D, membrane (retina-specific))
- usp45 (ubiquitin specific peptidase 45)
- rpe65 (retinal pigment epithelium-specific protein 65kDa)
- tmem218 (transmembrane protein 218)
- wdr19 (WD repeat domain 19)
- spata7 (spermatogenesis associated 7)
- lrat (lecithin retinol acyltransferase)
- tubb4a (tubulin beta 4A class IVa)
- rom1 (retinal outer segment membrane protein 1)

Disease: Leber congenital amaurosis
A retinal disease that is characterized by nystagmus, sluggish or no pupillary responses, and severe vision loss or blindness.
Identifier: DOID:14791
Synonyms: congenital amaurosis of retinal origin; congenital retinal blindness; dysgenesis neuroepithelialis retinae; hereditary epithelial dysplasia of retina; hereditary retinal aplasia; heredoretinopathia congenitalis
Parent terms: is a physical disorder; is a retinal disease; is a Hereditary Eye Diseases
Child terms with annotated genes: Senior-Loken syndrome (9); Leber congenital amaurosis 19 (1); Leber congenital amaurosis 2 (1); Leber congenital amaurosis 1 (1); Leber congenital amaurosis 8 (2); Leber congenital amaurosis 12 (1); Leber congenital amaurosis 16 (1); Leber congenital amaurosis 14 (1); Leber congenital amaurosis 15 (1); Leber congenital amaurosis 5 (2); Leber congenital amaurosis 11 (1); Leber congenital amaurosis 17 (1); Leber congenital amaurosis 10 (1); Leber congenital amaurosis 6 (1); Leber congenital amaurosis 3 (2); Leber congenital amaurosis 7 (1); retinitis pigmentosa 7 (2); Leber congenital amaurosis with early-onset deafness (1)
